# site of DNA damage

Organism: Saccharomyces cerevisiae S288C
Source: Gene Ontology annotations
Aspect: cellular component
Evidence codes: IBA biological aspect of ancestor; IDA direct assay; IEA electronic annotation

A region of a chromosome at which DNA damage has occurred. DNA damage signaling and repair proteins accumulate at the lesion to respond to the damage and repair the DNA to form a continuous DNA helix.

Genes annotated directly (3):
- POA1 (ADP-ribose 1''-phosphate phosphatase): is active in, IBA
- RAD9 (chromatin-binding protein RAD9): is active in, IDA PMID:38473708
- RTT107 (Rtt107p): is active in, IDA PMID:38473708 | located in, IEA

Further genes annotated to more specific terms (23):
CHD1, CHK1, CSM2, CST9, CUS2, DNA2, MEC3, MRE11, MTE1, NEJ1, PIF1, PSY3, RAD24, RAD30, RAD52, RAD59, REV1, RFA2, RTT103, SHU1, SHU2, SMC6, SPO11

Identifier: GO:0090734
Parent terms: is a cellular anatomical structure; part of chromosome
Child terms with annotated genes: site of double-strand break (24)
